Set: regulation of striated muscle tissue development
Species: Homo sapiens
Database: Harmonizome dataset GO Biological Process Annotations 2025
Description: Any process that modulates the frequency, rate or extent of striated muscle development. (Gene Ontology, GO_0016202)
Link: http://amigo.geneontology.org/amigo/term/GO:0016202
Set type: biological process
Association: gene-biological process associations from curated gene annotations
Measurement: association by literature curation

Genes (8):
- BMP4 (bone morphogenetic protein 4)
- TGFB1 (transforming growth factor beta 1)
- SOX15 (SRY-box transcription factor 15)
- CENPF (centromere protein F)
- MTPN (myotrophin)
- MEGF10 (multiple EGF like domains 10)
- SIRT2 (sirtuin 2)
- MRTFB (myocardin related transcription factor B)
